Phenotype: abnormal phospholipid level
Species: Mus musculus
Database: Mouse Genome Informatics, Mammalian Phenotype annotations of single-gene genotypes
Description: anomalous concentration of the fat derivatives in which one fatty acid has been replaced by a phosphate group
Identifier: MP:0004777
Parent terms: is a abnormal lipid level
Child terms with annotated genes: abnormal circulating phospholipid level (21); abnormal sphingomyelin level (15); abnormal ether lipid level (7); abnormal glycerophosphocholine level (1)

Genes whose perturbation gives this phenotype (47):
- Npc1 (NPC intracellular cholesterol transporter 1): Npc1<m1N>/Npc1<m1N> PMID:23843985
- Npc2 (NPC intracellular cholesterol transporter 2): Npc2<tm1Plob>/Npc2<tm1Plob> PMID:23843985
- Agpat3 (1-acylglycerol-3-phosphate O-acyltransferase 3): Agpat3<tm1a(EUCOMM)Wtsi>/Agpat3<tm1a(EUCOMM)Wtsi> PMID:28578315; Agpat3<tm1a(EUCOMM)Wtsi>/Agpat3<tm1a(EUCOMM)Wtsi> PMID:28578316
- Abhd16a (abhydrolase domain containing 16A): Abhd16a<tm1a(EUCOMM)Wtsi>/Abhd16a<tm1a(EUCOMM)Wtsi> PMID:25580854
- C1qtnf2 (C1q and tumor necrosis factor related protein 2): C1qtnf2<tm1Lex>/C1qtnf2<tm1Lex> PMID:31439668
- Abhd12 (abhydrolase domain containing 12): Abhd12<tm1Crv>/Abhd12<tm1Crv> PMID:23297193
- Etnppl (ethanolamine phosphate phospholyase): Etnppl<tm1.2Mrl>/Etnppl<tm1.2Mrl> PMID:34048714
- Stard10 (StAR related lipid transfer domain containing 10): Stard10<tm1Saaa>/Stard10<tm1Saaa> PMID:23200860
- Apoe (apolipoprotein E): Apoe<tm1(APOE_i4)Sfu>/Apoe<tm1(APOE_i4)Sfu> PMID:10655544
- Pctp (phosphatidylcholine transfer protein): Pctp<tm1Bor>/Pctp<tm1Bor> PMID:15576839
- Sftpa1 (surfactant associated protein A1): Sftpa1<tm1Kor>/Sftpa1<tm1Kor> PMID:12060563; Sftpa1<tm1Kor>/Sftpa1<tm1Kor> PMID:16917077
- Pex1 (peroxisomal biogenesis factor 1): Pex1<tm1.1Hrw>/Pex1<tm1.1Hrw> PMID:31207289
- Abcb11 (ATP-binding cassette, sub-family B member 11): Abcb11<tm1Wng>/Abcb11<tm1Wng> PMID:11172067
- Creb3 (cAMP responsive element binding protein 3): Creb3<Gt1Mbac>/Creb3<+> PMID:35637262
- Lpcat1 (lysophosphatidylcholine acyltransferase 1): Lpcat1<rd11>/Lpcat1<rd11> PMID:20713727; Lpcat1<rd11-2J>/Lpcat1<rd11-2J> PMID:20713727
- Aldh3a2 (aldehyde dehydrogenase family 3, subfamily A2): Aldh3a2<tm1b(EUCOMM)Wtsi>/Aldh3a2<tm1b(EUCOMM)Wtsi> PMID:27053112
- Slc25a48 (solute carrier family 25, member 48): Slc25a48<em1(IMPC)J>/Slc25a48<em1(IMPC)J> PMID:39111307
- Adgrf5 (adhesion G protein-coupled receptor F5): Adgrf5<tm1.2Bstc>/Adgrf5<tm1.2Bstc> PMID:23684610
- Zfp750 (zinc finger protein 750): Zfp750<tm1b(EUCOMM)Wtsi>/Zfp750<tm1b(EUCOMM)Wtsi> PMID:37115925
- Rcn3 (reticulocalbin 3, EF-hand calcium binding domain): Rcn3<tm1Rzm>/Rcn3<tm1Rzm> PMID:26252542
- Plp1 (proteolipid protein (myelin) 1): Plp1<jp-rsh>/Plp1<jp-rsh> PMID:8522972
- Mtarc1 (mitochondrial amidoxime reducing component 1): Mtarc1<tm1.1Vlcg>/Mtarc1<tm1.1Vlcg> PMID:38437227
- Fyco1 (FYVE and coiled-coil domain containing 1): Fyco1<tm1.2Arte>/Fyco1<tm1.2Arte> PMID:35343376
- Agpat4 (1-acylglycerol-3-phosphate O-acyltransferase 4): Agpat4<tm1Lex>/Agpat4<tm1Lex> PMID:26417903
- Mirc13: Mirc13<tm1.1Mtm>/Mirc13<tm1.1Mtm> PMID:29093267
- Opa3 (optic atrophy 3): Opa3<m1Votr>/Opa3<m1Votr> PMID:22869679
- Hacd2 (3-hydroxyacyl-CoA dehydratase 2): Hacd2<tm1b(EUCOMM)Hmgu>/Hacd2<tm1b(EUCOMM)Hmgu> PMID:36693621
- Bhmt (betaine-homocysteine methyltransferase): Bhmt<tm1.2Zei>/Bhmt<tm1.2Zei> PMID:21878621
- Plpp3 (phospholipid phosphatase 3): Plpp3<tm1Stw>/Plpp3<tm1Stw> PMID:12925589
- Ptdss1 (phosphatidylserine synthase 1): Ptdss1<tm1Jev>/Ptdss1<tm1Jev> PMID:18343815
- Bscl2 (BSCL2 lipid droplet biogenesis associated, seipin): Bscl2<tm1.2Gliu>/Bscl2<tm1.2Gliu> PMID:24778225
- Elovl1 (ELOVL fatty acid elongase 1): Elovl1<tm1.1Akih>/Elovl1<tm1.1Akih> PMID:23689133
- Pltp (phospholipid transfer protein): Pltp<tm1Jia>/Pltp<tm1Jia> PMID:10079112
- Cftr (CF transmembrane conductance regulator): Cftr<tm1Unc>/Cftr<tm1Unc> PMID:10570187
- Pla2g3 (phospholipase A2, group III): Pla2g3<tm1Murm>/Pla2g3<tm1Murm> PMID:20424323
- Abcg5 (ATP binding cassette subfamily G member 5): Abcg5<tm1Plo>/Abcg5<tm1Plo> PMID:14699507
- Lpcat2 (lysophosphatidylcholine acyltransferase 2): Lpcat2<tm1.1Tksh>/Lpcat2<tm1.1Tksh> PMID:28341636
- Agpat2 (1-acylglycerol-3-phosphate O-acyltransferase 2): Agpat2<tm1Garg>/Agpat2<tm1Garg> PMID:19187773
- Nphp3 (nephronophthisis 3 (adolescent)): Nphp3<pcy>/Nphp3<pcy> PMID:1385849
- Rgn (regucalcin): Rgn<tm1Aish>/Y PMID:14975739
- Lpin1 (lipin 1): Lpin1<fld>/Lpin1<fld> PMID:2050689
- Prdx6 (peroxiredoxin 6): Prdx6<tm2Abf>/Prdx6<tm2Abf> PMID:26921317
- Dgat2 (diacylglycerol O-acyltransferase 2): Dgat2<tm1Far>/Dgat2<tm1Far> PMID:14668353
- Abcg1 (ATP binding cassette subfamily G member 1): Abcg1<tm1Dgen>/Abcg1<tm1Dgen> PMID:16054053
- Wfdc2 (WAP four-disulfide core domain 2): Wfdc2<tm1.1Ohbo>/Wfdc2<tm1.1Ohbo> PMID:31562139
- Acot12 (acyl-CoA thioesterase 12): Acot12<em1Holi>/Acot12<em1Holi> PMID:37150501
- Ubiad1 (UbiA prenyltransferase domain containing 1): Ubiad1<em1Wwk>/Ubiad1<em1Wwk> PMID:29977031

Further genes annotated to more specific terms (33):
Sgms2 Acer1 Abca1 Plin5 Peds1 Acbd5 Sgms1 Pklr Asah1 Ces1g Lpl Ilrun Apoa1 Pex10 Mpzl3 Pnpla1 Nr1h4 Dhtkd1 Tysnd1 Txnip Lipg Cers4 Osbpl8 Lipc Scarb1
fm Agmo Far1 Lcat C3ar1 Acer3 Maf1 Galc
